Organism: Homo sapiens
Source: Gene Ontology annotations
Aspect: biological process
Evidence codes: IBA biological aspect of ancestor; IDA direct assay

Genes annotated directly (4):
- ANGPT1 (angiopoietin 1): involved in, IDA PMID:29323190
- ANGPT2 (angiopoietin 2): involved in, IDA PMID:29323190
- SERPINE1 (serpin family E member 1): involved in, IBA
- SERPINF2 (serpin family F member 2): involved in, IBA

Further genes annotated to more specific terms (24):
ANO6, APOH, CD36, EMILIN1, EMILIN2, ENPP4, F12, F2, F2R, F3, F7, HPSE, HRG, NFE2L2, PLAT, PLAU, PLG, PRDX2, ST3GAL4, TBXA2R, THBD, THBS1, USF1, VTN

GO term: positive regulation of coagulation
Any process that activates or increases the frequency, rate or extent of coagulation.
Identifier: GO:0050820
Synonyms: positive regulation of clotting; up regulation of coagulation; up-regulation of coagulation; upregulation of coagulation
Parent terms: is a regulation of coagulation; is a positive regulation of multicellular organismal process
Regulates: positively regulates coagulation
Child terms with annotated genes: positive regulation of blood coagulation (26)
